Organism: Homo sapiens
Source: miEAA, GO Annotations indirect mature

microRNAs (132):
- hsa-let-7b-5p
- hsa-miR-101-3p
- hsa-miR-105-5p
- hsa-miR-106b-5p
- hsa-miR-1193
- hsa-miR-1207-5p
- hsa-miR-1247-3p
- hsa-miR-125a-3p
- hsa-miR-1272
- hsa-miR-1277-5p
- hsa-miR-1304-3p
- hsa-miR-1306-5p
- hsa-miR-1307-3p
- hsa-miR-140-3p
- hsa-miR-154-5p
- hsa-miR-17-5p
- hsa-miR-196a-5p
- hsa-miR-1976
- hsa-miR-200a-3p
- hsa-miR-200b-3p
- hsa-miR-200c-3p
- hsa-miR-2053
- hsa-miR-208a-5p
- hsa-miR-208b-5p
- hsa-miR-20a-5p
- hsa-miR-20b-5p
- hsa-miR-210-3p
- hsa-miR-2276-3p
- hsa-miR-2392
- hsa-miR-24-3p
- hsa-miR-26a-5p
- hsa-miR-26b-5p
- hsa-miR-27b-5p
- hsa-miR-302a-3p
- hsa-miR-302b-3p
- hsa-miR-302c-3p
- hsa-miR-302c-5p
- hsa-miR-302d-3p
- hsa-miR-302e
- hsa-miR-31-5p
- hsa-miR-3143
- hsa-miR-3180-5p
- hsa-miR-335-5p
- hsa-miR-33b-3p
- hsa-miR-34b-3p
- hsa-miR-3529-3p
- hsa-miR-3614-5p
- hsa-miR-3665
- hsa-miR-3671
- hsa-miR-3689d
- hsa-miR-371a-3p
- hsa-miR-371b-3p
- hsa-miR-372-3p
- hsa-miR-373-3p
- hsa-miR-378a-5p
- hsa-miR-382-5p
- hsa-miR-3977
- hsa-miR-423-5p
- hsa-miR-4282
- hsa-miR-4284
- hsa-miR-4421
- hsa-miR-4473
- hsa-miR-4511
- hsa-miR-4537
- hsa-miR-455-3p
- hsa-miR-4633-5p
- hsa-miR-4637
- hsa-miR-4638-5p
- hsa-miR-4671-3p
- hsa-miR-4684-5p
- hsa-miR-4731-3p
- hsa-miR-4736
- hsa-miR-4763-3p
- hsa-miR-4773
- hsa-miR-4789-5p
- hsa-miR-4801
- hsa-miR-4803
- hsa-miR-491-3p
- hsa-miR-5092
- hsa-miR-515-3p
- hsa-miR-519d-3p
- hsa-miR-519e-3p
- hsa-miR-520a-3p
- hsa-miR-520a-5p
- hsa-miR-520b-3p
- hsa-miR-520c-3p
- hsa-miR-520d-3p
- hsa-miR-520e-3p
- hsa-miR-520f-3p
- hsa-miR-525-5p
- hsa-miR-548ae-3p
- hsa-miR-548ah-3p
- hsa-miR-548aj-3p
- hsa-miR-548am-3p
- hsa-miR-548aq-3p
- hsa-miR-548av-5p
- hsa-miR-548j-3p
- hsa-miR-548k
- hsa-miR-548n
- hsa-miR-548x-3p
- hsa-miR-556-5p
- hsa-miR-5694
- hsa-miR-5699-3p
- hsa-miR-582-5p
- hsa-miR-593-3p
- hsa-miR-607
- hsa-miR-6134
- hsa-miR-629-5p
- hsa-miR-640
- hsa-miR-6500-3p
- hsa-miR-6516-3p
- hsa-miR-656-3p
- hsa-miR-6732-3p
- hsa-miR-6741-3p
- hsa-miR-6790-3p
- hsa-miR-6818-3p
- hsa-miR-6821-3p
- hsa-miR-6843-3p
- hsa-miR-6848-3p
- hsa-miR-6851-5p
- hsa-miR-6878-3p
- hsa-miR-6880-5p
- hsa-miR-6890-3p
- hsa-miR-6895-3p
- hsa-miR-7150
- hsa-miR-7844-5p
- hsa-miR-7847-3p
- hsa-miR-7853-5p
- hsa-miR-8054
- hsa-miR-92a-3p
- hsa-miR-93-5p
- hsa-miR-95-5p

microRNA set: antigen processing and presentation of peptide antigen via MHC class I (GO:0002474)
